Set: Abnormal Colon Morphology (MP:0000495)
Species: Mus musculus
Database: Enrichr library KOMP2 Mouse Phenotypes 2022
Set type: genes associated with a phenotype
Resource: https://www.mousephenotype.org/

Genes (11):
- Tfr2 (transferrin receptor 2)
- Slc29a3 (solute carrier family 29 (nucleoside transporters), member 3)
- Kif16b (kinesin family member 16B)
- Psmb11 (proteasome (prosome, macropain) subunit, beta type, 11)
- Slc17a8 (solute carrier family 17 (sodium-dependent inorganic phosphate cotransporter), member 8)
- Ppia (peptidylprolyl isomerase A)
- Il2ra (interleukin 2 receptor, alpha chain)
- Slc12a5 (solute carrier family 12, member 5)
- Tmem248 (transmembrane protein 248)
- Fpr3 (formyl peptide receptor 3)
- Kcnn4 (potassium intermediate/small conductance calcium-activated channel, subfamily N, member 4)
